# abnormal chorioallantoic fusion

Organism: Mus musculus (genes given as human orthologs)
Source: Harmonizome dataset MPO Gene-Phenotype Associations
Set type: phenotype
Association: gene-phenotype associations from phenotyping studies of knockout mice
Measurement: association by various assays depending on phenotype

anomaly in the process by which a highly vascularized extra-embryonic fetal membrane is formed by fusion of the chorion and allantois; in most mammals, the chorioallantois constitutes the fetal portion of the placenta (Mammalian Phenotype Ontology, MP_0002824)

Genes (65):
ABI1, CCDC160, CCN1, CCNF, CDX2, CHM, CHMP5, CRB2, DAD1, DDX11, DNAJB6, DNMT3L, DPH3, ENPP2, EPB41L5, ERF, ESRRB, FGFR2, FN1, FOXF1, FURIN, GRB2, GTF2I, GTF2IRD1, HAND1,
HGS, HIRA, HNRNPU, HUS1, IPMK, ITGA4, ITGB1, ITGB8, KAT7, LDB1, LEFTY2, MIB1, MPI, NCKAP1, NR6A1, PAXIP1, PLPP3, PNPLA6, PTEN, PTK2, RPS6KA6, RTEL1, SETD2, SLC34A2, SMAD1,
SMAD2, SMAD5, SS18, STK11, TBX4, TENM4, TGFB1, TMED2, TPT1, UBR5, USP9X, VCAM1, VPS26A, WNT7B, ZFP36L1

Link: http://www.informatics.jax.org/searches/Phat.cgi?id=MP:0002824
